Organism: Caenorhabditis elegans
Source: Gene Ontology annotations
Aspect: molecular function
Evidence codes: IBA biological aspect of ancestor; IDA direct assay

Genes annotated directly (2):
- nstp-4 (UDP-N-acetylglucosamine/UDP-N-acetylgalactosaminetransporter nstp-4): enables, IDA PMID:17060606
- sqv-7 (UDP-sugar transporter sqv-7): enables, IDA PMID:11259660; IBA

GO term: UDP-N-acetylgalactosamine transmembrane transporter activity
Enables the transfer of a N-acetylgalactosamine from one side of a membrane to the other. N-acetylgalactosamine is a substance composed of N-acetylgalactosamine, a common structural unit of oligosaccharides, in glycosidic linkage with uridine diphosphate.
Identifier: GO:0005463
Parent terms: is a pyrimidine nucleotide-sugar transmembrane transporter activity
